neurotransmitter receptor transport, endosome to plasma membrane
Canis lupus familiaris, Gene Ontology annotations

The directed movement of neurotransmitter receptor from the endosome to the plasma membrane in transport vesicles.

Identifier: GO:0099639
Parent terms: is a neurotransmitter receptor transport to plasma membrane; is a endosome to plasma membrane protein transport
Child terms with annotated genes: neurotransmitter receptor transport, endosome to postsynaptic membrane (10)
Aspect: biological process
Evidence codes: IEA electronic annotation

Genes annotated directly (1):
- VPS35 (VPS35 retromer complex component): involved in, IEA

Further genes annotated to more specific terms (10):
- GRIPAP1 (GRIP1 associated protein 1)
- LRRC7 (leucine rich repeat containing 7)
- TAX1BP3 (Tax1 binding protein 3)
- RAB11A (RAB11A, member RAS oncogene family)
- SCRIB (scribble planar cell polarity protein)
- ERBIN (erbb2 interacting protein)
- ARHGAP44 (Rho GTPase activating protein 44)
- GRIP2 (glutamate receptor interacting protein 2)
- GRIP1 (glutamate receptor interacting protein 1)
- LRRC1 (leucine rich repeat containing 1)
